# dTTP biosynthetic process

Organism: Saccharomyces cerevisiae S288C
Source: Gene Ontology annotations
Aspect: biological process
Evidence codes: IBA biological aspect of ancestor; IDA direct assay; IEA electronic annotation; IMP mutant phenotype

The chemical reactions and pathways resulting in the formation of dTTP, deoxyribosylthymine triphosphate.

Genes annotated directly (2):
- CDC21 (thymidylate synthase): involved in, IEA
- CDC8 (bifunctional thymidylate/uridylate kinase): involved in, IDA PMID:19540237; IMP PMID:19540237; IBA; IEA

Identifier: GO:0006235
Synonyms: dTTP anabolism; dTTP biosynthesis; dTTP formation; dTTP synthesis
Parent terms: is a deoxyribonucleoside triphosphate biosynthetic process; is a pyrimidine deoxyribonucleoside triphosphate biosynthetic process; is a pyrimidine deoxyribonucleotide biosynthetic process; is a dTTP metabolic process
